L-phenylalanine biosynthetic process
Candidozyma auris, Gene Ontology annotations

The chemical reactions and pathways resulting in the formation of L-phenylalanine, the L-enantiomer of 2-amino-3-phenylpropanoic acid, i.e. (2S)-2-amino-3-phenylpropanoic acid.

Identifier: GO:0009094
Synonyms: L-phenylalanine anabolism; L-phenylalanine biosynthesis; L-phenylalanine formation; L-phenylalanine synthesis
Parent terms: is a aromatic amino acid biosynthetic process; is a erythrose 4-phosphate/phosphoenolpyruvate family amino acid biosynthetic process
Aspect: biological process
Evidence codes: IEA electronic annotation

Genes annotated directly (1):
- CJI97_001913: acts upstream of or within, IEA
